Organism: Homo sapiens
Source: Gene Ontology annotations
Aspect: molecular function
Evidence codes: IEA electronic annotation; ISS sequence or structural similarity

Genes annotated directly (1):
- PSTK: enables, IEA; ISS

GO term: L-seryl-tRNA(Sec) kinase activity
Catalysis of the reaction: ATP + L-seryl-tRNA(Sec) = ADP + O-phospho-L-seryl-tRNA(Sec).
Identifier: GO:0043915
Synonyms: O-phosphoseryl-tRNA(Sec) kinase activity
Parent terms: is a kinase activity; is a phosphotransferase activity, alcohol group as acceptor; is a catalytic activity, acting on a tRNA
